Relations of Homo sapiens METRN in MSigDB transcription factor motif sets, through Pathway Commons

METRN has its expression controlled by HNF4A; VDR.